Organism: Homo sapiens
Source: DGIdb

Targets (17):
- CYP1A2 (cytochrome P450 family 1 subfamily A member 2): DTC
- BCHE (butyrylcholinesterase): NCI
- LIF (LIF interleukin 6 family cytokine): NCI
- SCN5A (sodium voltage-gated channel alpha subunit 5): blocker; GuideToPharmacology
- KCNA1 (potassium voltage-gated channel subfamily A member 1): NCI
- XK (X-linked Kx blood group antigen, Kell and VPS13A binding protein): TTD
- NRG1 (neuregulin 1): NCI
- MYOD1 (myogenic differentiation 1): NCI
- FGF6 (fibroblast growth factor 6): NCI
- G6PD (glucose-6-phosphate dehydrogenase): PharmGKB
- CYP2D6 (cytochrome P450 family 2 subfamily D member 6 (gene/pseudogene)): DTC
- CYB5R3 (cytochrome b5 reductase 3): PharmGKB
- SCN10A (sodium voltage-gated channel alpha subunit 10): TEND, TTD, TdgClinicalTrial
- SCN4A (sodium voltage-gated channel alpha subunit 4): blocker; ChEMBL
- HSPA8 (heat shock protein family A (Hsp70) member 8): NCI
- KCNA5 (potassium voltage-gated channel subfamily A member 5): blocker; GuideToPharmacology
- TNF (tumor necrosis factor): NCI

Compound: BUPIVACAINE
